Organism: Macaca mulatta
Source: Gene Ontology annotations
Aspect: biological process
Evidence codes: IBA biological aspect of ancestor; IEA electronic annotation

Genes annotated directly (1):
- RGS14 (regulator of G protein signaling 14): involved in, IBA; IEA

Genes annotated directly: involved in, IEA (17):
- CALM1 (calmodulin 1)
- CALM2 (calmodulin 2)
- CALM3 (calmodulin 3)
- CAMK2A (calcium/calmodulin dependent protein kinase II alpha)
- CAMK2B (calcium/calmodulin dependent protein kinase II beta)
- CAMK2D (calcium/calmodulin dependent protein kinase II delta)
- CAMK2G (calcium/calmodulin dependent protein kinase II gamma)
- CHRD (chordin)
- MPP2 (MAGUK p55 scaffold protein 2)
- NFATC4 (nuclear factor of activated T cells 4)
- NOG (noggin)
- NTRK2 (neurotrophic receptor tyrosine kinase 2)
- RELN (reelin)
- SHANK3 (SH3 and multiple ankyrin repeat domains 3)
- SLC8A2 (solute carrier family 8 member A2)
- SLC8A3 (solute carrier family 8 member A3)
- SYT12 (synaptotagmin 12)

Genes annotated directly: involved in, IBA (7):
CRHR2, SLC24A1, GRIN2A, GRIN2D, GRIN2B, GRIN2C, SLC24A2

GO term: long-term synaptic potentiation
A process that modulates synaptic plasticity such that synapses are changed resulting in the increase in the rate, or frequency of synaptic transmission at the synapse.
Identifier: GO:0060291
Parent terms: is a regulation of synaptic plasticity; is a positive regulation of synaptic transmission
